Transcription factor: ZNF878 (zinc finger protein 878)
Species: Homo sapiens
Database: ChEA3 tissue library, all tissues
Content: genes co-expressed with the factor in samples of this tissue

Co-expressed genes (300):
PTGES3P3, RP11-529H22.1, HMGN2P6, COX7BP2, ZNF225, GRIK1, HMGN2P3, PRIMA1, NEFL, PPIAP23, RP11-193F5.4, SETP22, RP11-141P6.1, PRKAR1AP1, RP11-291L19.1, VDAC3P1, ZNF33BP1, MYL6P3, SUPT20HL1, HSPA12A, MTND1P15, IGHV3-48, MARK4, IGLV3-19, CCL27,
RP11-454F8.2, PSMA4, CACYBPP2, CTD-2102P23.1, NPM1P4, VDAC3, CDK14, VWC2L, HMGN2P7, CTD-2033A16.2, NPM1P29, MTCO3P12, OSBPL6, BMP8A, KCNG1, POLR2K, ADCY8, RP11-618P17.4, RP4-575N6.2, EPC1, RP11-382D8.5, DARS1, MBD3L2, DPP10, KIAA1586,
PRAMEF5, RPL34P1, RP11-209M4.1, CFAP20DC, PRAMEF4, MBD3L3, HNRNPCL4, RIT2, FGD4, ARL17B, AP000797.2, PRAMEF25, PRAMEF11, LRRN3, PRAMEF14, CTC-260E6.12, TMEM200A, ACTG1P3, PCDHA7, CYP51A1P2, EPHA7, ZSCAN5B, ZRANB3, EEF1A1P34, AC243587.1,
HMGN2P5, ZWILCH, PRSS58, PRAMEF22, GPHRA, DYNC1I2P1, PTPN20, VASH2, ZNF204P, EMC3-AS1, CPA6, HTR3A, DUXA, PRKAB2, MORN4, MSH2, HNRNPA3P9, NOX1, SCML1, FNBP1L, HNRNPCL1, RPL5P32, RP11-475I24.9, RPS3AP44, PGAM1P7,
RIPPLY3, RP11-177A2.5, MEX3C, GFOD2, LEUTX, NLN, PRAMEF15, ZNF827, HNRNPCL2, RP11-1021N1.1, KLF2P2, ZSCAN4, POMP, NPM1P21, NPM1P30, EMC2, TENM2, CAMLG, NPAS4, APPBP2, PRAMEF6, CFAP92, GSK3B, CTB-25J19.1, PRAMEF17,
SPDYE15, AASS, TERF1, FOXR1, TARDBPP1, SDHDP6, PRAMEF19, RPL9P18, SMAD2, SLC5A7, SLC35F1, RIC3, TPRX1, ADAM22, ZNF565, TREH, RP11-453E17.3, GRIA4, RMI1, RPL5P33, BCLAF1P2, TAF11, CHORDC1, COLQ, RP5-1174J21.2,
DRC5, DPYS, FANCB, B3GALNT1, RASL11B, RP13-88F20.1, USP44, RP11-686G8.1, SHISA6, ESRRG, RP11-113K21.1, RAN, ZFP42, RP11-15H20.8, ZNF479, HYCC1, RP11-321E2.13, MIX23P3, ZNF121, RP11-677N16.1, AP4E1, ZNF826P, ZNF850, NOP56, SUGT1,
RP11-234N17.1, PARD6B, RP11-214N15.5, TFAP2C, RP11-536C10.12, PHC1, ANAPC10, TMEM255A, GIN1, KIF20B, USP32P1, L1TD1, CTB-79E8.3, SLC38A9, MMS22L, RP11-185N2.1, TPSG1, BPTF, RANBP17, FAM217B, GLCE, ITGB1P1, AC138969.4, POLR3G, SULT1C4,
DOCK4, SLC25A36, HMGCR, DBF4, ZNF92, APELA, SMYD4, KLF17, C4orf46, RTCA, KCNB2, PATE1, RNF111, PRKCI, RPL12P11, BAG5, RBBP6, LDHB, UTP23, IRS2, RPL32P3, SLC39A10, USP45, DCAF13, SIRAL1,
TMEM126B, CLCN4, PROSER3, NANOGNB, FBXO4, DEPDC1B, RPS7P3, HMGB3, ZNF254, RPP30, BZW1P2, NASP, PRAMEF18, RPL39L, DLGAP5, NAA15, CDC26, LYRM1, STKLD1, PUM3, RPF1, DNAJA1P2, RP11-585F1.6, RP1-168P16.3, RPL5P1,
PSIP1, GINS1, FRMPD2, PRDM14, C1DP4, ERC2, TCP1, DNAJB6, HAT1, ILF2, BMS1, NUP160, DNAJA1, ZRANB2, DHX36, HSP90AA4P, RP11-397E7.4, CRIPTO, TMPOP2, RAD51AP1, SSU72L2, GOLPH3, SKP1, RP13-104F24.3, RP3-486I3.4,
ENAH, MORF4L1, UGP2, ZNF518A, DYDC2, AC104534.3, LRIF1, AZIN1, XRCC5, SLC25A41, NUP58, ZMYM5, PHACTR2P1, NHP2P1, AC097713.5, DPY19L2P1, ESD, ARL6, MFSD6, ABCE1, RPL26P30, HSPD1, METTL8, CNMD, RP11-290L7.3
